microRNA set: CUL1
Species: Homo sapiens
Database: miEAA, NPInter mature

microRNAs (2):
hsa-miR-100-5p hsa-miR-27b-3p
